Disease: hereditary sensory and autonomic neuropathy type 1C
Species: Xenopus laevis
Database: Alliance of Genome Resources disease annotations
Description: A hereditary sensory and autonomic neuropathy type 1 that has material basis in heterozygous mutation in the SPTLC2 gene on chromosome 14q24.
Identifier: DOID:0070157
Synonyms: hereditary sensory and autonomic neuropathy, type IC; hereditary sensory and autonomic neuropathy, type IC, severe; hereditary sensory neuropathy type 1C; hereditary sensory neuropathy, type IC; HSAN1C; HSAN IC
Parent terms: is a hereditary sensory and autonomic neuropathy type 1
Evidence codes: IEA electronic annotation

Associated genes (2):
- sptlc2.L (serine palmitoyltransferase, long chain base subunit 2 L homeolog): implicated via orthology, IEA based on SPTLC2 (Hsa)
- sptlc2.S (serine palmitoyltransferase, long chain base subunit 2 S homeolog): implicated via orthology, IEA based on SPTLC2 (Hsa)
